Organism: Caenorhabditis elegans
Source: WormBase development annotations

Genes expressed at this stage: WBPaper00040986 (56):
- alr-1 (Homeobox ARX homolog alr-1)
- ama-1 (DNA-directed RNA polymerase II subunit RPB1)
- attf-4 (AT hook-containing protein attf-4)
- C25D7.10 (TPT domain-containing protein)
- C50F7.5 (Basic proline-rich protein)
- cdc-5L (Cell division cycle 5-like protein)
- ceh-16 (Homeobox protein engrailed-like ceh-16)
- ceh-21 (Homeobox protein ceh-21)
- ceh-41 (Homeobox domain-containing protein)
- ceh-43 (Homeobox domain-containing protein;Homeobox protein ceh-43)
- ceh-6 (Homeobox protein ceh-6)
- cep-1 (Transcription factor cep-1)
- cnd-1 (Neurogenic differentiation factor 1)
- dhhc-10 (Palmitoyltransferase)
- die-1 (C2H2-type domain-containing protein)
- dsl-1 (Delta-like protein dsl-1)
- egl-27 (Egg-laying defective protein 27;GATA-type domain-containing protein)
- egl-5 (Homeobox protein egl-5)
- elt-1 (GATA-type domain-containing protein;Transcription factor elt-1)
- elt-6 (Transcription factor elt-6)
- eor-1 (C2H2-type domain-containing protein;Zinc finger protein)
- F21D5.9 (C2H2-type domain-containing protein)
- fkh-4 (Forkhead box protein fkh-4)
- gadr-1 (pseudo)
- ges-1 (Gut esterase 1)
- glp-1 (glp-1/Notch intracellular domain)
- lin-26 (Transcription factor lin-26)
- lin-39 (Homeobox protein lin-39)
- lsy-27 (Zinc finger protein lsy-27)
- mab-5 (Homeobox protein mab-5)
- madf-10 (MADF domain-containing protein)
- mnm-2 (Zinc finger protein mnm-2)
- moe-3 (CCCH-type zinc finger protein moe-3)
- myrf-2 (Myelin regulatory factor homolog 2, N-terminal)
- nfyb-1 (Nuclear transcription factor Y subunit nfyb-1)
- nhr-171 (Nuclear receptor domain-containing protein)
- nhr-23 (Nuclear hormone receptor family member nhr-23)
- nhr-25 (Nuclear hormone receptor family member nhr-25)
- nhr-49 (NR LBD domain-containing protein;Nuclear hormone receptor family member nhr-49)
- nhr-68 (NR LBD domain-containing protein;Nuclear hormone receptor family member nhr-68)
- nhr-69 (Nuclear hormone receptor family member nhr-69)
- pal-1 (Homeobox protein pal-1)
- pgp-3 (Multidrug resistance protein pgp-3)
- pha-4 (Defective pharyngeal development protein 4)
- R144.3 (C2H2-type domain-containing protein)
- rad-54.L2 (Helicase ARIP4;Helicase ATP-binding domain-containing protein)
- rbm-26 (C3H1-type domain-containing protein;RRM domain-containing protein)
- saeg-2 (Suppressor of activated egl-4 protein 2)
- sdz-28 (BTB domain-containing protein)
- sup-37 (C2H2-type domain-containing protein)
- swsn-7 (ARID domain-containing protein;SWI/SNF chromatin remodeling complex subunit swsn-7)
- tbx-8 (T-box transcription factor tbx-8)
- tps-2 (Alpha,alpha-trehalose-phosphate synthase;Trehalose-6-phosphate phosphatase C-terminal domain-containing protein)
- ttx-3 (LIM/homeobox protein ttx-3)
- unc-130 (Forkhead box protein unc-130)
- zip-8 (bZIP transcription factor 8)

Life stage: 391 min post first-cleavage Ce
The time period encompassing the 391st minute post first cleavage at 20 Centigrade with respect to Sulston's lineage tree.
Identifier: WBls:0000502
Parent terms: is a occurrent; is a C. elegans life stage occurring during comma embryo; part of comma embryo Ce
